Transcription factor: ZNF487 (zinc finger protein 487)
Species: Homo sapiens
Database: ChEA3 tissue library, upper GI
Content: genes co-expressed with the factor in samples of this tissue

Co-expressed genes (300):
RP11-113C12.8, DAP3P2, SDHDP1, RPL18AP14, RPL29P28, AC079781.8, TBCAP1, AC008155.2, CBX3P5, RP11-477E3.2, CTD-2522E6.4, RP11-1166P10.6, AP000295.9, RP11-8L18.3, HSD17B1P1, NPM1P22, RP11-216N21.1, RPS20P32, NIBAN3, ST13P18, APOC4-APOC2, HSPD1P2, RP11-732A19.1, MED28P3, RP3-415N12.1,
GTF3AP5, SPDYE19P, RAB29, C13orf42, SNX32, MRAP, KRTAP3-1, HSPE1P7, SLC22A31, RPL29P12, RP11-124D2.1, IQCF1, AC254788.1, MMP23A, DDX10, EEF1GP4, RP11-93M12.1, PYROXD2, PPFIA2, ZNF879, NPM1P39, ANKK1, DDX43, FTLP5, AC105402.2,
RP11-638I8.1, RPL6P2, RNASE10, H2AZP3, RP11-710M11.1, SRP72P1, ZNF234, HOXC4, SPSB4, RP3-334F4.2, SH2D3A, OXER1, LRRC3, BLZF1, SEPTIN7P8, ZBTB26, AC092881.1, ANKAR, LETMD1, CTD-2666L21.3, RP11-768G7.1, IKZF4, CHST10, SPATA31G1, GGTLC2,
RPL23AP15, RPL12P41, PRSS40A, RP11-709P2.1, RPL34P34, DMBT1L1, PIWIL2, RP11-468H14.1, RP11-1415C14.4, ZNF286A, HNRNPCP3, GPHRA, TMEM135, ABCC6, RP11-23F23.3, SLC61A1, INSIG1, NDUFAF4, RP11-345J4.5, LIN7A, RPL13A, RP11-153M3.1, SDK2, SSBP3, CTD-2158P22.1,
LEP, LRFN5, CYP2D7, RPL5P22, DOCK3, RP1-273G13.1, MRPS6, RP11-553P9.1, RRAS, R3HDML, NSMCE3, MYCT1, FTLP3, SYNJ2BP-COX16, RPSAP45, MRPS21, RP11-644F5.10, RXFP1, HOXA9, ST13P6, RP11-70F11.2, RP11-47F1.1, AC006445.6, TBCAP2, RP11-6C10.1,
RP11-332O19.2, RP4-640E24.1, RP1-99E18.2, RP11-570L14.1, TMEM17, SPDYE8, SEPTIN7P2, TAS2R10, DKKL1, DENND4A, GUSBP4, RP11-501C14.9, LRRC37A7P, RP11-368J21.3, NDUFAF2, TOR1B, HNRNPA1P55, PRDM15, RP11-281O15.7, POLE4, NSUN6, NVL, EFCAB7, BAGE2, RP11-220I1.4,
ZBTB2, RPL10AP2, SMIM10, THEM4, RP11-112J1.1, COX7B2, POLR2J4, ELOBP1, XRN1, POMGNT2, NLRP3, RP11-805L22.2, DMAC2, WDR86, BCL2, RPS4XP23, CTD-2503O16.1, CCDC142, CTD-2158P22.4, PRCD, IGSF1, ANKRD13C-DT, ZNF23, RNF135, TIMM10,
FRMD8P1, PHOSPHO2, RPL29P7, RPL13AP23, RPS4XP8, RP11-348H3.5, CLCN3P1, ZNF791, WDR35, CYP3A4, VPS35L, EPHB2, AC010677.5, RPL7P20, BCAS2P2, GPC6, CATSPER2, KIF16B, WFDC3, NRG2, FBXW11, NAPEPLD, RP11-112N19.2, MISO1, ZNF432,
RPL32P34, ZNHIT3, HSD11B1L, CTA-351J1.1, HHEX, NWD1, INTS15, ING4, L1TD1, TTC34, AMY2B, CLP1, RPS29, PJVK, PCDHA1, TTC27, RPL21P112, RIOK3, CCL16, ADGRB2, RP3-403A15.1, BET1, COMMD9, NOTO, UNC119B,
USP42, MKKS, NOL11, CTC-559E9.6, CH17-60O17.11, IGHVII-44-2D, NTMT1, FAM47E, RP11-12M9.4, RPS4XP17, PEX2, RP11-61L23.2, VPS33A, WHAMMP3, FTLP1, CCNYL2, CGA, TMEM175, AL358852.1, CPXM1, TAF12, DNAJB14, TAF1L, ZCCHC10, RP1-146I3.1,
RP11-6L6.2, L3MBTL1, EXOC3L2, MILR1, ZNF441, CAMK2D, MARCHF2, PIAS4, C2orf81, C1QL1, MICU1, FBL, RP11-7D5.2, CEACAM22P, CCDC28A-AS1, AP000361.2, AC091654.7, RP4-799P18.5, RPL21P127, PI4K2B, RP1-89D4.1, KLHL13, RPS18P1, KLB, ECT2L,
RP11-844P9.2, TTC32, PMS2P3, RPL27A, POLR2E, HIGD2A, AZIN2, PFDN2, PGBD5, NUP58, ZNF14, KIAA0319L, TMEM134, CNTN5, TMEM26, PPP1R3C, MAP7D3, HNRNPA1P76, R3HCC1L, CTD-3105H18.18, FAM74A4, RERG, ST8SIA4, RP1-181J22.1, ARSG
